Organism: Homo sapiens
Source: Enrichr library BioPlex 2017
Set type: proteins that physically interact with the named protein or belong to its complex
Resource: http://bioplex.hms.harvard.edu/

Genes (16):
ANTXR1, AOC3, CD79B, CDC50B, CLU, CNDP1, CSGALNACT2, GGT7, MME, OLFM1, PLAUR, SCN3B, SLC39A12, TRDN, TRHDE, UGT1A10

Gene set: MANEA
